PRDM14 (PR/SET domain 14)
Homo sapiens, TFLink, small-scale evidence

Targets (1):
- POU5F1 (POU class 5 homeobox 1): chromatin immunoprecipitation assay, inferred by curator [HTRI, ORegAnno, PAZAR, TRRUST]; PMID 26578589, 20953172, 18971253, 29087512, 22900683
